hepatic immune response
Canis lupus familiaris, Gene Ontology annotations

An immune response taking place in the liver.

Identifier: GO:0002384
Parent terms: is a organ or tissue specific immune response
Aspect: biological process
Evidence codes: IEA electronic annotation

Genes annotated directly (1):
- IL6 (interleukin 6): involved in, IEA
